immunodeficiency 73c with defective neutrophil chemotaxis and hypogammaglobulinemia
Caenorhabditis elegans, Alliance of Genome Resources disease annotations

A combined immunodeficiency characterized by onset of recurrent infection in early childhood, impaired neutrophil chemotaxis, decreased B cells, hypogammaglobulinemia, and other variable features that has material basis in homozygous or compound heterozygous mutation in the RAC2 gene on chromosome 22q12.

Identifier: DOID:0112062
Synonyms: IMD73C; immunodeficiency 73C
Parent terms: is a autosomal recessive disease; is a combined immunodeficiency
Evidence codes: IEA electronic annotation

Associated genes (1):
- ced-10 (Ras-related protein ced-10): implicated via orthology, IEA based on RAC2 (Hsa)
